# PMC9892899-Table 4.docx-4-AKT2 AKT2

Organism: Homo sapiens
Source: Enrichr library Rummagene kinases
Set type: gene sets mined from supplementary tables of open-access papers
Resource: https://rummagene.com/

Genes (10):
BAP1 CDK4 EGFR FGFR1 KRAS NTRK1 PMS2 RAD51D SMARCB1 U2AF1

Study: PMC9892899
